Medullary reticular nucleus, ventral part
Mus musculus, Enrichr library Allen Brain Atlas

Set type: genes expressed above or below the brain average in a brain structure
Resource: http://www.brain-map.org/

Up-regulated or higher (301):
Troap, Edem1, Nod2, Lsp1, Tex28, Lcmt2, Mr1, Ctsw, Pknox1, Prodh2, Ankrd60, Ikzf1, LOC101928991, Hao1, Gpx5, Clec11a, Mospd3, Tgm5, Tbx21, Kank1, Lmln, Slc5a6, Cyp26b1, Nrf1, Prrx2,
Tmem114, Pabpc4l, C1ORF64, Cd46, S1pr3, Abtb2, Slc18a3, Elf4, Myot, Otog, Tmem62, Gab1, ZNF502, Ghrh, Fanca, Pdlim2, Cndp1, Adgrf1, Cdc42bpb, Cgn, Sprr1a, Letmd1, Wnt2b, Gfus, Dut,
Armcx5, Mad1l1, Sprr3, Tubb1, Tigd4, Asb5, Ildr1, Scarb1, Iho1, Tprkb, Setbp1, Nudt15, Eif3f, Bace2, Dtd1, Pex11b, Nipal4, Dhtkd1, Phkg1, Adamdec1, Top2a, Slc12a7, Ndufaf2, Lrrc15, Mmp19,
Spata20, Vsig10l, Wdr81, Nfam1, Vsx2, Srprb, Kcna7, St8sia4, Ccl17, Cdc5l, Mc3r, Apol6, Tmf1, Wnt4, Rpia, Copg2, Wnt10b, Klf1, Tmc4, Prss21, Colec12, SERPINA3, Aif1, C7ORF31, Adcy10,
Eps8l1, Sox9, Meox1, Atg14, Slc39a9, Nmral1, Krt35, Palb2, Olig3, Eomes, Bmpr1b, Hcrtr2, Brdt, C16ORF62, Tmem43, Aqp9, C1qtnf6, Angptl6, Bhmt2, Mki67, S100a4, Fgf20, Bpnt2, Rtn2, Herc6,
Grb7, Mbd3l1, Fktn, Synrg, Dtl, Eif5, Klhl25, Dnmt3a, Ppip5k2, Mcm3, Acrbp, Rab30, Rgsl1, Wee2, Dnajb7, Cep57, Mrps2, Atp1b4, Mrpl10, Abcd4, Spo11, Cln8, Calcb, Klhl24, Wnt8b,
Hars1, Lrrc34, Cenpp, Dnai7, Il20ra, Ddr1, Spdya, Slc16a10, Adm, Creb3l1, Slc22a15, Adhfe1, Ankrd61, Etv3, Folr2, Sema4c, Hscb, Myc, Pax9, Unc93a, Cth, Ctf1, Msgn1, Med8, Msh6,
Ptprt, Kdm5d, Olfm4, Kcp, Ano4, Itpr3, Fam170b, E4f1, Npc1l1, Cdca4, Ly75, Bpifa3, Fgfr4, Prkd1, Depdc7, Crppa, Kcna10, Rasgrp3, Prlhr, Galnt12, Pdpn, Asb11, Znrd2, Gbp6, Entrep1,
Lipt2, E2f2, Esyt1, Mtap, Stil, Spmap2, Stx11, Asb2, Slc11a2, Hoxa2, Aspn, ZNF251, Tsc22d4, Slc6a16, Ttc34, Taf13, Xpnpep2, Rem1, Slc27a2, H3c8, Lgals1, Abcb11, Patl2, Fam170a, Myb,
Pikfyve, Stk31, Casp8ap2, Trpv1, Il21, Krt4, Aanat, Mlxipl, Vrtn, Plxna3, Dynlt2b, Kbtbd3, Ptpn18, Cd80, Lipe, Fgf15, P2ry14, Rsad2, Fech, Lvrn, Crispld2, Myo1f, Sema5b, Prss42, Nfatc2ip,
Tshb, Ing1, Ar, Fam111a, Kcnk18, Tbx10, Clhc1, Klhl15, Nfe2l2, Tinag, Atp2c2, Snx8, Neb, Slc4a8, Hs3st1, F11, Stk32a, Pkd1l3, Mrpl22, Il4ra, Rara, Frs3, Szt2, TAS2R1, Mrpl19,
Abcc2, Lcn10, Zfp786, Pigx, Thada, Cradd, Selenov, Abhd11, Hlx, Capn3, Sit1, Slc12a8, Cimap1a, Fam174a, Sdr16c5, Tlr5, Klrg2, Glt1d1, Gemin5, ZNF408, C16ORF58, Sema4a, Hand1, Lrriq4, Tcfl5,
Pde8a

Down-regulated or lower (300):
Api5, Sidt2, Kctd12, Dcaf13, Rps21, Prrt4, Spata2, Cnot9, Rdh5, Pcnx1, Lrpap1, Lect2, Usp26, Amotl2, Acad10, Chpf2, Dsn1, Ubl7, Mis12, Suz12, Whr1, Cdc42ep2, Aldh6a1, Rnase1, Septin12,
St8sia6, Cilk1, Tdp1, Erlec1, Hacl2, Pigyl, Armc5, Adipoq, Rtl6, Il23r, Commd3, Cdk17, Farp2, Tpsg1, Sulf2, Mad2l1bp, Clcnkb, Pirb, Rpe, Myl6b, F3, Ncln, Ccdc89, HIST1H2BO, Tcp11l2,
Pcdhga8, Lonrf3, Ankrd42, Med9, Kmt5b, Togaram2, Zfp280d, Kdelr1, Prpf6, Gps1, Rrp7a, Tram1, Sirt6, Dnajc4, Tom1, Senp6, Metap2, Ect2, Vti1b, Lrp1, Lrrc4b, Blnk, Aldh3a2, Copb1, Prr12,
C19ORF70, Ednrb, Fam20b, Mcrip1, Agpat5, Elk4, Ttc23l, Tmed7, CES3, Lysmd4, Nhlh2, C11ORF54, Esam, Acad8, Papolg, Ext2, Med25, Ddo, Nt5dc2, Pum2, Trim6, B3gnt3, Fndc8, Armc1, Syde2,
Eif3m, Bbs9, Stk16, Ccnj, Nipal2, Cdc23, Efna1, ZNF7, Pkd1, Bcl7a, Inha, Cabp5, Clp1, Plekhb1, Mrps16, Med6, Gimap6, Wnt3a, Rac1, St18, Plekhg6, Srsf11, Ube2h, Tacc3, Ppp1r42,
Dcaf12, Nop2, Zfp407, Pank3, Pdzd4, Pla2g2f, Usp24, Mrpl2, Fbxl12, Olfml3, Atcay, Zfand6, Wipf1, Tmem129, Slc16a13, Adnp2, Csf1r, Itga2, Ldb2, Alas1, Ell, Aup1, C1ORF54, Selenom, Spam1,
Krt5, Mau2, Dync1li1, Tsku, Fuca1, Olah, Tbc1d13, Setx, Sdhc, Wdr83, Kcnk16, Ndel1, Tspyl1, Eef1g, Dclre1a, Mgst1, Jph2, Agxt, Sike1, Fkbp1a, Sack1c, Sult1c2, Hcfc2, Cps1, Pdzrn4,
Tapbpl, SERPINB4, Epha10, Arid4a, Spata1, Pon2, Itpripl2, Ccdc116, Dph3, Deaf1, Mllt3, Six3, Arhgap4, FAHD2B, Lnx2, Zfp57, Tmem17, Sdccag8, KIAA1598, Atf7ip, Derl2, Gnl2, Pa2g4, Mettl25b, Rpl22,
Tmem119, Matn4, Tmem222, Trp53rkb, Spats2, Plcl2, Gga1, Med29, Utp23, Ehhadh, Slc46a3, Zcchc9, Cdk5r2, Elmo2, Ndufb11, Psmg3, Fam32a, Mif4gd, Nos2, Necap2, Tmc8, Rnf8, Sorcs3, Serpinc1, Asgr2,
Mgat4c, Megf6, Ddx41, Exosc10, Stat6, Galt, Mrpl14, Flad1, Tecpr1, Epm2aip1, Dhrs7b, Trpa1, Nono, Dnaaf4, Flcn, Cbx7, Alkbh7, Atp6v0d1, Dhx8, Usp4, Esco1, Tmem164, Atad1, F2rl1, Trim17,
Rnf141, Chrac1, Eps8l2, Cd47, Vav3, Tmeff2, Zswim1, Snrnp70, Gamt, Ctsf, Gapvd1, Kdm3a, Tmbim6, Hdac7, Cenpm, Ccnl2, Tmem47, Hsd17b4, St3gal4, Nme7, Mfap3, Arhgef5, Dctn5, Chd3, Atg13,
C11ORF30, Ptges2, Arih2, Rcn3, Npepps, Reep3, Lyplal1, Macroh2a1, Plagl1, Tram1l1, Nagpa, Zc3h10, KIAA1324, ZNF644, Cybb, Gabra1, Large2, Apoh, Vps45, Glb1l2, Nox4, Ctsh, Ccdc125, Cd300e, Nudc
